alveolar echinococcosis
Rattus norvegicus, Rat Genome Database disease ontology annotations

An echinococcosis that is caused by the larvae of Echinococcus multilocularis affecting the liver as a slow growing, destructive tumor, with abdominal pain, biliary obstruction, and occasionally metastatic lesions into the lungs and brain.

Identifier: DOID:12148
Synonyms: alveolococcosis; multilocular hydatid; small fox tapeworm
Parent terms: is a echinococcosis; is a liver disease; is a lung disease; is a Hepatic Echinococcosis; is a brain disease
Evidence codes: ISO sequence orthology

Genes annotated directly (5):
- Tlr2 (toll-like receptor 2): ISO PMID:30141853
- Cd274 (CD274 molecule): treatment, ISO PMID:30315719
- RT1-Bb (RT1 class II, locus Bb): disease progression, ISO PMID:9756400
- Timd4 (T-cell immunoglobulin and mucin domain containing 4): ISO PMID:40606633
- RT1-Db1 (RT1 class II, locus Db1): ISO PMID:9756400
